Organism: Homo sapiens
Source: Harmonizome dataset TargetScan Predicted Nonconserved microRNA Targets
Set type: microRNA
Association: target gene-microRNA associations predicted using nonconserved miRNA seed sequences
Measurement: association by computational motif search

Genes (469):
PRR32, PHTF1, SCN2A, ZNF626, VENTX, ZNF14, FSD1L, PTCHD4, ZNF90, ZNF490, ZNF85, ZNF761, ZNF676, ZNF675, NDUFB5, SMCHD1, DERL2, ZNF273, PKP2, ZNF705A, MYCT1, ZNF302, ANKRD42, ZNF732, ZNF107,
ALPK3, ZNF708, ZNF718, ZNF124, ZNF611, CCDC60, ZNF117, ZNF813, ZNF714, ITGA4, CLIC6, TRIM68, NUP98, ZNF83, QKI, CABP4, RCHY1, ZNF546, CCDC142, ZNF587, PIGZ, ZNF138, HGF, SNW1, TBC1D23,
ATP2B2, ZNF254, BCO2, TXK, SH3BP5, CYCS, PLOD1, ZNF682, SHISAL2B, SRP9, VCAM1, MYPN, EPHA6, ZNF418, ZNF208, TDRP, ZNF100, ERAP1, LINC01587, ZNF468, UPK1B, ADAM12, FDX1, MPDU1, SMLR1,
PHKB, TDRD1, SOX1, EPHB1, ZNF763, ZNF594, PRKAG3, ZNF28, ZNF514, ZNF578, ZNF439, EIF4E3, SLC4A5, CMPK2, AKAP7, RBM46, ZNF746, TMC4, ZNF440, SMCO3, ENSA, EFEMP1, ZNF266, MLEC, TNFSF13,
ZNF737, B3GLCT, YEATS4, SOWAHB, ZKSCAN5, NFS1, ARL11, ZNF765, CDC25A, TIMMDC1, ZMIZ2, MCHR2, ZNF845, MOG, TNFSF12-TNFSF13, SREK1, ZNF773, RABEP1, SH3PXD2A, ZNF844, THSD7A, RGS16, HAO1, CNTF, SLC35F1,
TEX35, REEP1, LRRFIP1, ZNF776, CCDC198, DHCR7, ZNF493, IL33, GCFC2, DTNBP1, ADRB3, FUT9, ZNF615, CPM, TMEM217, WDR87, GBA1, ZNF695, SIRT5, TMEM50A, BTN2A1, KCTD21, FNIP2, FABP2, PNPO,
NEUROG1, CARM1, DPH6, USP48, TTL, FGFBP3, BORCS5, ARHGAP30, NOL10, ZNF431, SLC25A25, LOC100506422, CLIP3, IL18R1, ZNF576, RP1L1, SLC12A8, SIN3A, PPP3R2, RBM41, SLC30A6, GTPBP8, MSS51, IL6ST, PABIR3,
PXMP4, HDAC7, CDT1, CARHSP1, NPY2R, CNTD1, RGS5, RFX4, WDR20, PDIA3, SLC25A11, WDR43, ARMCX3, MANBA, ATXN7, SLC2A1, PRPF18, ZNF215, MEIS2, NYNRIN, NFATC3, TTPAL, MAGEB10, ZNF91, CAST,
LILRB2, PDE10A, SHISA3, CCDC43, ITPR3, ARCN1, CDH8, ATP11A, ZNF705D, MDM4, DCTD, SH2D4A, PAG1, MYOCD, ZNF716, LEFTY1, MECR, RASA3, BCL2L14, PC, LGMN, SH3BP2, ELOC, FBXO32, PLRG1,
TMEM132B, MFSD8, SERAC1, EPB41L4B, NMRK1, ESS2, NHLH2, DAB2, LIMK2, ZNF202, PAPSS2, GPR62, SAMD7, RPAIN, PURA, SF3B1, RAD51B, PRIMA1, IRAG1, ZNF563, SMCR8, DNAAF4, SYNJ1, SIAH3, TRIM63,
SLC25A20, TMEM100, CCDC121, AKIRIN1, RNASE11, PHKG2, IL17REL, CBFB, CP, FGD4, MYO6, CDK14, EPB41L2, VAPA, PRDM11, APOL2, NAV3, HECW1, EXOSC3, SLC25A23, HECW2, CYBB, TRMT44, NIN, BRAP,
RAB3IP, ASB11, ZNHIT6, CARF, TMEM116, SLC25A44, AP3M2, MFHAS1, TBX18, UHRF1, GPD2, USP7, APOL3, BLTP1, RAB7A, MRPL17, DIS3L2, C22orf46P, CLIP1, SAMD9, RER1, APOL1, INSYN2A, MAGT1, DIAPH3,
FCRL4, ADAMTS5, KDM8, TPSB2, CDC14B, COA8, FRMD1, FN1, DAAM2, CAT, FAM110C, EIF5B, UBA52, KGD4, FAM169A, CSKMT, ZNF681, CCBE1, EEF1A1, MATCAP2, SKAP2, VRTN, BCAP29, IRF6, GATC,
HAPSTR1, RRP1, NGB, FAM221B, HRH1, POLDIP3, KIF3B, BID, CHRNA7, RAB11FIP1, ARIH2OS, WFDC13, CHDH, MYLK4, PLPP6, ZBTB44, TMEM196, MIS18BP1, MARVELD3, TNFSF15, FXYD6, RPL36A, ALDH1A3, LINC02902, EDEM1,
KCNJ13, LUZP2, PLXNA2, ITGB1BP1, ACTR1A, CCN4, FIZ1, PLCD4, TRIM62, PDE4A, CPEB3, TMEM231, BCCIP, FZR1, BLCAP, GRID2IP, ELOVL6, A2ML1, IRF2, SRI, SKP1, CHRFAM7A, DDX51, BCAT1, ZBED1,
DCAF12, SLC5A5, PPIP5K2, ATXN7L1, GLYATL3, PPAN-P2RY11, SCNN1G, NLRC3, ZNF19, FOXE1, CBLIF, ZNF667, P2RY11, LUZP1, P2RY2, LVRN, SPRED1, ARL6IP5, TCF21, ZNF385C, SPTLC1, OSBP, TLX2, KRR1, ACTR2,
EYA4, TRIM7, GOLM1, CHURC1-FNTB, CDC50B, ZBTB37, ARMC7, ZNF816-ZNF321P, DNAH12, ANKRD28, PRKD1, RANBP3, SCYL3, ENPP3, DAAM1, C7orf25, RELL1, REEP5, HAPLN4, TMOD1, PTPRB, GP5, ARMS2, OSBP2, SH2D7,
FNTB, AOPEP, FLT3, ZNF257, CCDC80, KNOP1, CNEP1R1, ACSM2A, ASL, SGK2, VPS39, ERGIC2, XPO7, GEMIN8, PIF1, DGKQ, SLC24A4, IL27, KCNA6, MTRNR2L7, IFI44L, LRTOMT, LY9, ADAMTS2, SLC11A1,
PDCD1LG2, MTMR4, CISD2, SVOP, LRPPRC, LIN28B, CHMP2B, SPPL2B, CYRIA, SMC6, CLEC5A, CCNE2, MINPP1, TIGIT, ARHGAP12, FAAP20, ITPR2, NUFIP2, SFRP5

Set: hsa-miR-3925-3p
Link: http://www.targetscan.org/cgi-bin/targetscan/vert_70/targetscan.cgi?mirg=hsa-miR-3925-3p
